Organism: Rattus norvegicus
Source: miEAA, GO Annotations indirect mature

microRNAs (4):
- rno-let-7a-5p
- rno-miR-290
- rno-miR-26b-5p
- rno-miR-543-5p

microRNA set: protein-membrane adaptor activity (GO:0043495)
